GO term: RNA binding
Organism: Gallus gallus
Source: Gene Ontology annotations
Aspect: molecular function
Evidence codes: IBA biological aspect of ancestor; IEA electronic annotation; ISS sequence or structural similarity; TAS traceable author statement
Binding to an RNA molecule or a portion thereof.
Identifier: GO:0003723
Parent terms: is a nucleic acid binding
Child terms with annotated genes: tRNA binding (48); RNA cap binding (13); G-quadruplex RNA binding (6); double-stranded RNA binding (52); single-stranded RNA binding (56); mRNA binding (259); 7S RNA binding (6); snRNA binding (30); rRNA binding (43); snoRNA binding (21); ribonuclease P RNA binding (5); RNA stem-loop binding (40); pre-mRNA binding (27); BRE binding (1); telomeric repeat-containing RNA binding (1); regulatory RNA binding (28); telomerase RNA binding (14); primary miRNA binding (7); pre-miRNA binding (7); histone pre-mRNA DCP binding (1); lncRNA binding (19); alpha-aminoacyl-tRNA binding (2)

Genes annotated directly (11):
- LSM3 (LSM3 homolog, U6 small nuclear RNA and mRNA degradation associated): contributes to, IBA | enables, IEA
- LIN28B (lin-28 homolog B): enables, ISS
- LSM5 (LSM5 homolog, U6 small nuclear RNA and mRNA degradation associated): contributes to, IBA | enables, IEA
- SAMHD1 (SAM and HD domain containing deoxynucleoside triphosphate triphosphohydrolase 1): enables, ISS
- CELF2 (CUGBP Elav-like family member 2): enables, TAS PMID:15226369; IEA
- KHDC4 (KH domain containing 4, pre-mRNA splicing factor): enables, IEA; IBA; ISS
- SNRPGP15 (small nuclear ribonucleoprotein polypeptide G pseudogene 15): contributes to, IBA | enables, IEA
- MOV10 (Mov10 RISC complex RNA helicase): enables, IEA; IBA; ISS
- XRCC6 (X-ray repair cross complementing 6): enables, ISS
- NUDT21 (nudix hydrolase 21): contributes to, IEA
- CWC22 (CWC22 spliceosome associated protein homolog): enables, IEA; IBA; ISS

Genes annotated directly: enables, IEA; IBA (67):
EWSR1 U2SURP HTATSF1 RPL30 NUFIP2 PARN NIFK HNRNPDL EXOSC3 RPL7A TROVE2 LSM6 RBM27 WDR75 NONO RBM19 YTHDC2 NXF1 SCAF4 RBM10 TARDBP RPL7 RPL10A UPF1 RPL14
SCAF8 RBM33 SNRPD3 SF3A1 PCID2 HABP4 RBM34 A0A8V1ADT8 C1D TAF15 PSPC1 NOM1 RBM6 ATXN1L EIF4B RBM26 EIF4H A0A8V0YUR1 EXOSC2 RAVER2 MATR3 HNRNPH1 NOL8 RPL19 SRSF11
SUGP1 HNRNPD SNRPF GRSF1 HNRNPAB SFPQ ATXN1 TSN HNRNPH3 SUGP2 RBM12 NAF1 DICER1 SMNDC1 CPSF2 SREK1 LARP7

Genes annotated directly: enables, IEA (408):
MRM1, POLDIP3, LSM4, PPIL4, TRIM32, CELF1, ADAR, RNASET2, A0A8V0Z6I0, JAKMIP1, SYNCRIP, MCRIP2, RPUSD1, HNRNPA0, ZCRB1, RBFOX3, RPS3, AIMP1, RPL7L1, RBM20, NSUN2, KHDRBS2, CHERP, RPUSD4, SLIRP,
SMG6, SRSF6, A0A8V0X950, CDKN2AIP, CELF5, YTHDF1, TRNT1, TARBP2, LRRC47, SRSF3, PIWIL1, MRPL24, HNRNPA2B1, LSM14A, RBM23, ELAVL1, SRSF2, EIF4E3, RBM38, NUFIP1, ENDOU, RPL26L1, YTHDF2, NANOS1, SKIV2L2,
DDX42, PUS3, SLTM, RPL8, A0A8V0ZNS1, RPUSD3, NSUN6, SSB, RBMXL1, A0A8V0YYC6, PABPC1, LOC121107541, HNRNPK, AGO2, DDX24, DDX10, GEMIN5, ZC3H12A, SUZ12, PCBP2, KRR1, RBM15, YARS2, PAPOLB, ZNF106,
ALKBH8, SYNJ2, RBFOX1, BICC1, DRG2, KIN, GPBP1L1, SMN, RALY, HNRNPLL, SF3B5, ENOX2, SNRPB2, LARP4B, DIS3L, EIF5A2, PUM2, KHDRBS3, ADARB1, THUMPD2, DAZL, EIF4E2, HNRNPC, A0A8V0XD43, A0A8V0Y1R2,
MYEF2, EIF4E1B, NOP2, DUS2, CELF6, LOC770996, RPL26, PAN3, PUSL1, IMP3, PUS7, ECHDC2, SAFB, NCBP2, NELFE, G3BP2, RBM17, RPS15, BOLL, CELF3, ERAL1, PCBP3, SMARCE1, STAU2, GPBP1,
PABPN1L, CPSF6, PRPF8, TRNAU1AP, SRSF10, ZC3H4, TTC31, ESRP1, NOP58, ELAVL2, PATL1, TFB1M, TARBP1, PTBP2, RBM47, HSP90B1, RBM3, LSM14B, SRSF5A, A0A8V0X4N2, RBM41, TRMT1L, RBMS3, PPP1R21, MEX3B,
KHSRP, EIF1AX, HNRNPR, DDX21, DHX36, LSM8, SYNJ1, PUS10, STRBP, STAU1, NCL, NOVA1, DDX1, HNRNPM, HBP1, SNRNP35, SRSF7L, BARD1, EDC3, ALYREF, PAIP1, DDX55, DGCR8, NSUN7, PUM3,
AUH, ENOX1, RNMT, LSM10, CDH2, RBMS1, EIF5A, THUMPD1, SRSF5, HELZ2, RDM1, DCP2, SNRPE, EIF3B, IGF2BP1, RAB33A, TRUB2, PPRC1, RC3H2, LOC423693, NIP7, CNOT4, YARS, FUBP3, SAFB2,
U2AF1, A0A8V0X7S3, ATXN2, LOC422214, PHF5A, EXOSC1, RNPS1, QKI, SETD1A, FARSB, RRP7A, RBM46, STAT3, CASC3, FXR1, NSUN4, RBM7, LSM12, MIF4GD, SAMD4A, PUF60, EIF4G2, KDM1A, PRPF6, AGO4,
YTHDC1, JMJD6, LSM11, RC3H1, FUBP1, DNAJC17, RPF1, AKAP1, A0A8V1AMD1, EIF4EBP3, LOC100859276, RAD51AP1, PPARGC1B, EIF4E, NAA38, LOC107050768, NCBP1, PNO1, ACO1, CPEB2, RBBP7, CPEB1, SFSWAP, C2H6orf52, DKC1,
REXO5, THUMPD3, SRP68, EIF1AD, TFB2M, TRMT2A, ENDOUL, MRPL2, SF3A3, RPUSD2, AGO1, EIF3A, AGO3, IGF2BP3, ASCC1, ZBED4, PABPC4, RAMAC, TIAL1, RBM24, IGHMBP2, EIF2AK2, DDX54, PTBP3, RBFOX2,
LOC101749377, DNMT1, IFIH1, RBM15B, A0A8V0X2U1, LOC107050992, G3BP1, LARP6L, DDX18, DDX51, HECA, MCTS1, TDRKH, ZC3H6, RBPMS2, LOC107051715, MSI1, DDX43, SRSF1, CRNKL1, EIF2S1, MRM3, YTHDF3, POP4, SF3B4,
ZRSR2, SERBP1, EIF3K, RBM12B, RANGAP1, A0A8V0YE59, RNPC3, IGF2BP2, UPF2, SNRPD1, NSUN3, DND1, PTBP1, IREB2, PPIE, RBM18, YY2, PRDM14, EIF4G1, PAX6, CELF4, SLBP, EIF3G, NABP1, TRA2B,
SF3B6, MEX3A, MTHFSD, ANKRD17, CPSF7, LOC420965, RBM11, VIM, TNRC6C, DIS3, MEX3D, HNRNPKL, PUM1, RPS4Y1, DIMT1, CPSF4, SRSF4, CPEB4, METTL3, CSTF2, DIS3L2, MARF1, A0A8V0X4V2, NHP2, MSI2,
RBM45, RBMS2, SRSF7, EIF4G3, RPS20, FMR1, PPARGC1A, RBM8A, RPS2, RBM44, UHMK1, HNRNPA1, SNRPD2, NSUN5, LARP6, DAZAP1, HDLBP, TRA2A, MDH2, RBPMS, PAPOLG, TERT, AKAP17A, HNRNPA3, MRPS5,
RBM14, PUS7L, CTIF, EIF3D, ADARB2, DROSHA, ELAVL4, PCBP4, LOC121107539, DDX31, CPEB3, UBR5, LARP4, RBM43, RBM22, ESRP2, NCOA5, LOC422901, LSM7, XRCC5, NANOS3, BRCA1, A0A8V0ZRA9, TIA1, RBM25,
LRPPRC, SART3, PUS1, ZBTB48, SNRPN, PNPT1, A1CF, PABPC1L

Genes annotated directly: enables, IBA (70):
HARS2, PRRC2B, EBNA1BP2, BRIX1, NUP98, EIF3I, WBP4, EXOSC5, PRPF40A, RALYL, RPL22, PRRC2C, XRN2, LOC117654556, EIF1, WRAP53, RPP25L, ESF1, DHX32, A0A8V0XTZ4, AICDA, RPP25, RPL4, GPATCH1, RPL3,
RPL22L1, DHX40, EXOSC6, DHX57, CWC15, FASTKD2, NPM1, FASTKD1, RPL13, A0A8V1A3N8, DHX37, RPL6, MBNL3, HARS1, ZCCHC7, MBNL1, SETX, NPM2, XRN1, DHX29, HNRNPUL1, TDRD9, RRP12, AQR, ASCC3,
PNLDC1, MRPS9, BMS1, ZNFX1, EIF1B, APOBEC2, TSNAX, TBRG4, NPM3, RPS10, DHX8, RSL1D1, TDRD3, STRAP, DNA2, FASTKD3, DHX34, SEC63, HELZ, FASTK

Genes annotated directly: enables, IEA; ISS (7):
- ADAT1 (adenosine deaminase, tRNA specific 1)
- CASP7 (caspase 7)
- DHX30 (DExH-box helicase 30)
- KHDRBS1 (KH RNA binding domain containing, signal transduction associated 1)
- LIN28A (lin-28 homolog A)
- METTL16 (methyltransferase like 16)
- YBX1 (Y-box binding protein 1)

Genes annotated directly: enables, IBA; IEA (14):
HNRNPU, RPS16, CPSF3, SON, DHX15, RTRAF, RAE1, LARP1B, MTRES1, ZCCHC8, LARP1, SURF6, XPO5, RNASEL

Further genes annotated to more specific terms (292):
ZC3H12D DHX58 RNGTT A0A8V0X900 TFRC NOCT SRBD1 RPS13 RPL35 SRP9 TRMT10A SIDT2 ZFR2 RPL23A DDX6 ZFP36L2 DIEXF ZC3H14 DCP1A SOCS3 TRMT10C TOE1 EIF2A CNBP FARSA
RPS26 OASL J6367_mgt07 SRRM4 ARID5A TRMT11 RPS3A TRMT10B CLTC LUC7L2 RFTN1 SEPSECS SOX9 ZFP36L1 UTP20 GNL3 TBL3 HSPD1 UPF3A MRPL1 J6367_mgt03 RPL23 CCNT2 LOC107055329 XPOT
APTX PDIA3 DDX11 RAN EP300 MRPS18C BRD3 SARS2 MYH10 HEXIM1 MDM2 IARS SBDS MSN ZCCHC6 GTPBP2 DALRD3 ZAR1L J6367_mgt08 LOC107052718 CARS ILF2 ARGLU1 EIF2S3 J6367_mgt05
SHMT1 ALKBH1 CHST4 TDRD7 BCDIN3D LOC121108097 DDX20 DHFR CRYZ A0A8V0X9I4 DDX5 DCP1B LACTB2 LOC112530482 A0A8V0Y8C3 METTL14 SRP54 SUPT5H TYMS WDR82 DDX3X J6367_mgt12 MRPL16 RBFA FYTTD1L
A0A8V0YC97 DDX60 A0A8V0Y419 N4BP1 ANGEL2 ATP2A2 SLU7 CCNT1 CLUH SRRM3 SRA1 LOC428714 PSTK MRPL44 COPA A0A8V0YJ04 A0A8V0ZP17 A0A8V0X712 LOC121109412 UTP23 GTF3A LOC101748694 A0A8V0XUB8 EIF5B SECISBP2L
PPHLN1 GTPBP10 ZC3H11A PES1 MTRFR ARC ACTR8 A0A8V0YHD2 IARS2 ZAR1 POP5 UTP6 DCPS SF3B3 LOC427010 RPL9 SRF FASTKD5 PPME1 SRP72 YRDC CTBP1 LOC112532301 HEATR1 UPF3B
FARS2 NOP56 SARS1 DDX28 TLR3 LONP1 TYW5 A0A8V0YL38 ARPP21 A0A8V0XDV3 NUDT1 PKLR BOP1 ZC3H12B COIL A0A8V0XFW7 POP1 RCC1L SDE2 MRPL12 BYSL MRPL20 NOL12 SRP19 SRP14
PTCD1 RPF2 NUDT16L1 A0A8V1AAV0 HSP90AB1 LOC121112994 EARS2 A0A8V0XSC3 TUBB4B A0A8V0XM72 NICOL1 MRPS18A EEFSEC CBX8 ARB2A PRPF4 LSM1 UNK SF3B1 EFTUD2 EIF4ENIF1 EIF4A3 CSDE1 A0A8V0WZG5 CDK9
RPL5 TST MRPS7 A0A8V0XVL7 DDX41 A0A8V0XY91 DHX33 A0A8V0YIX1 PTRF RPLP0 CNOT7 SMG5 J6367_mgt06 A0A8V0XGA7 SPOUT1 TPR SUPV3L1 NCBP3 RRP9 EMG1 C9orf78 PARK7 LOC770705 LOC112530002 DDX19
LOC420992 GTSF1 PDCD11 J6367_mgt20 A0A8V0X0A7 PCF11 FAM172BP RRS1 ENDOV DDX25 SNRPA1 NSRP1 PTCD3 ZNF346 A0A8V0YYM3 SMG7 CALR SNRPC LUC7L3 TRIM71 IMP4 A0A8V0YAC2 PRKDC FYTTD1 A0A8V0XZV9
RIDA LOC107051197 RPS7 J6367_mgt19 DDX4 J6367_mgt17 HSPA8 RNF20 A0A8V0XUQ8 SECISBP2 A0A8V0YGL4 A0A8V0XT67 LUC7L J6367_mgt11 EXOSC8 DNMT3A FAM179B NEMF MRPS6 ZC3H12C DDX17 A0A8V0YCN8 EEF1A1 IKBKAP NUDT4
PINX1 CTU2 EXOSC10 PRKRIP1 DLX2 SIDT1 ZC3H7A MCRS1 RPL12 RPP38 EPRS GPATCH8 EIF4A2 NUDT5 A0A8V1AI46 GLTSCR2 LOC121107320
